Lung V2 (HLCA)-ann Finest level-Alveolar Mφ MT-positive
Homo sapiens, Enrichr library Azimuth 2023

Set type: marker genes of a cell type
Resource: https://azimuth.hubmapconsortium.org/

Genes (9):
APOC1, MT1X, CTSL, CTSZ, MT2A, LGALS1, CCL18, FABP4, UPP1
